Organism: Homo sapiens
Source: ChEA3 tissue library, adipose
Content: genes co-expressed with the factor in samples of this tissue

Co-expressed genes (300):
ZMIZ2, LENG8, ARHGEF1, GIGYF1, CRTC2, ARHGAP33, SH2B1, SYVN1, FAM193B, MINK1, TAF1C, MYO15B, ATN1, CLK2, SNRNP70, LIMS2, SF1, TCF7L1, MED15, CPLX1, AC255361.1, RNF44, CAMTA2, TBC1D17, ADCY4,
LRCH4, TNFRSF14, PRKD2, PRR14, FAM229A, NRBP2, PITPNM2, APBB3, MTMR9LP, MZF1, TNS2, PKN3, MLLT6, FHIP2B, NXF1, DENND4B, INPP5E, NPEPL1, GABBR1, SCARF1, SAP25, IFFO1, NEIL1, RGL2, ARAP3,
MAN2C1, ENGASE, PLA2G6, SIN3B, TSC2, SH2D3C, SH3GLB2, TNK2, CBFA2T3, LCAT, NSUN5P1, HSF4, GRK2, BCAM, PHF1, HDAC7, ATXN2L, PNPLA7, EML3, MAPK8IP3, DAB2IP, SOX13, INO80E, TRIP10, CSNK1E,
KAT2A, EGFL8, CSNK1D, EXD3, GGA3, ARRDC1, HECTD3, ALS2CL, TUBGCP6, CENPT, NPIPA1, MAP3K11, ZNF276, ARHGAP4, TAOK2, CDK11A, PILRB, GNAI2, NBEAL2, DCAF15, AKAP17A, MLXIPL, SORBS3, ARHGAP27, STARD3,
CDK10, SRRT, INF2, RASIP1, DGKZ, SETD1A, GIT1, HIP1R, EGFL7, TBCD, SETD1B, TINAGL1, CDH24, PLD2, WASH6P, DOCK6, EPOR, CROCC, DCST2, TRIM8, FBRS, PNPLA2, ROBO4, JMJD7-PLA2G4B, TTLL3,
PPIL2, UCKL1, VIPR1, PML, HDAC10, NPDC1, RAPGEF3, JUP, PEAR1, ULK1, RGS11, TEPSIN, JAG2, DNM2, NOTCH4, SSBP3, KMT2B, ABTB1, NPIPB3, TMEM259, KIFC2, RAPGEFL1, PER1, RAB11B, POU6F1,
TBKBP1, ADAMTS10, LGI4, EHD2, MAP3K6, WASH2P, GDPD3, TMEM74B, PLEKHG5, ARHGEF15, ATF6B, RHOT2, NHERF2, MCF2L, USHBP1, TMEM198B, ZNF362, CRIP2, RAD9A, NOXA1, CHRD, ZNF76, NISCH, CXXC1, PDE4A,
CLASRP, KANK3, USP21, FBRSL1, PLVAP, RHPN1, SEPTIN4, YPEL3, SFSWAP, RP11-274B21.4, PACS2, PLCG1, TYK2, CNOT3, FADS3, ZNF692, TMC6, BAG6, TIE1, STAT6, MTA1, OTUD5, CDK11B, ZNF316, PXN,
ARHGAP17, CCM2L, PTPN18, LY6G5B, HSPB6, CORO7, TMEM94, TRIM3, GDI1, ESAM, NPIPB5, TMEM255B, MAP4K2, BICRA, HDAC6, HSPA12B, ZDHHC8, GJA4, PPP1R13B, CCNL2, CHKB, PLA2G4B, YJEFN3, ADGRG1, SCNN1D,
KIF26A, PDGFB, SRRM2, RAPGEF1, MAPK3, COL18A1, RP11-274B21.3, SPSB3, CRTC1, RERE, CDK9, PPT2, PIDD1, CTIF, MYO1C, CDC37, MLXIP, DDX11, CHERP, RNPEPL1, MAU2, HNRNPUL1, CPSF7, IRF3, CPSF1,
IQSEC2, PTP4A3, MUM1, KCTD13, GDPD5, STING1, FOXP4, HID1, SHANK3, OXER1, POLM, FRS3, ACBD4, RP4-800G7.2, XRCC3, RBPMS, LTBP3, SOD3, ECE1, ACIN1, AKAP8L, MYH14, LZTR1, ZBTB46, ADM5,
SDR39U1, BAHCC1, PHF2, RIPOR1, TBX2, ZNF865, UBA7, SIGIRR, PI4KAP2, MYO7B, SGSH, FBXL6, SLC26A10P, SPNS2, TNFRSF25, CYGB, MED25, ARHGEF17, CCDC154, TMUB2, BGLAP, LRP5, ADAM15, CTDSP1, CIMAP1B

Transcription factor: MBD6 (methyl-CpG binding domain protein 6)
